Organism: Homo sapiens
Source: Enrichr library WikiPathways 2024 Human
Set type: genes taking part in a curated pathway
Resource: https://www.wikipathways.org/

Genes (9):
- CD163 (CD163 molecule)
- RAC2 (Rac family small GTPase 2)
- CD86 (CD86 molecule)
- F3 (coagulation factor III, tissue factor)
- CD68 (CD68 molecule)
- CD14 (CD14 molecule)
- CD83 (CD83 molecule)
- LYZ (lysozyme)
- CD74 (CD74 molecule)

Set: Macrophage Markers WP4146
